# peptidyl-aspartic acid 3-dioxygenase activity

Organism: Xenopus tropicalis
Source: Gene Ontology annotations
Aspect: molecular function
Evidence codes: IBA biological aspect of ancestor; IEA electronic annotation

Catalysis of the reaction: protein L-aspartate + 2-oxoglutarate + O2 = protein 3-hydroxy-L-aspartate + succinate + CO2.

Genes annotated directly (1):
- asph (aspartate beta-hydroxylase): enables, IEA; IBA

Identifier: GO:0062101
Synonyms: peptide-aspartate beta-dioxygenase activity
Parent terms: is a 2-oxoglutarate-dependent dioxygenase activity; is a catalytic activity, acting on a protein
